PMC5997284-NIHMS973253-supplement-4.xlsx-Sheet1-MMB FOXM1 Targets FOXM1
Homo sapiens, Enrichr library Rummagene transcription factors

Study: PMC5997284
Set type: gene sets mined from supplementary tables of open-access papers
Resource: https://rummagene.com/

Genes (285):
NUCKS1, HNRNPA1L3, METTL4, MTFR2, CDC25C, RRM2, SFPQ, SF3B3, SMAD3, NDC1, SPC25, CDC20, IFT80, PRC1, PIMREG, NUSAP1, PPP2R5C, FARSB, TPX2, CDKN2C, CEP70, SLC25A40, SMCHD1, ARF6, PARPBP,
NUP98, H4C8, CKAP2L, KPNB1, CENPE, BRD8, IMMP1L, DZIP3, HNRNPA1, TAF5, TAF15, KIF20A, DCLRE1C, DEPDC1B, H4C4, HNRNPA1L2, CIP2A, HJURP, EIF2AK3, GPSM2, NUP35, DEPDC1, EZH2, H2AX, SACK1D,
H3C13, MDC1, E2F8, H4C5, CKAP2, PDS5B, CCNB2, REEP4, CKS1B, CCNA2, SMC4, CNOT1, CHEK2, KIF15, NAV2, BUB1, PTTG1, RANGAP1, DBF4, GRK6, CENPW, HNRNPA2B1, USP13, SCLT1, CDKN3,
G2E3, RAD54L, NCAPH, AURKA, H2AZ1, NCAPG, ARHGAP11A, ANLN, ANP32E, INCENP, SMC3, PTGES3, TICRR, LIN9, H4C14, CDC25A, CMSS1, DCP2, CENPN, SPAG5, KIF14, CBX3, INTS7, LBR, KPNA2,
IPO11, CDCA8, BUB3, EXTL2, ESPL1, RACGAP1, UBE2C, RUMY3, TUBA1C, FBXO5, SLC7A11, H3C14, PIF1, TOR1AIP1, CCNB1, TXNRD1, MKI67, ATAD2, OIP5, ELP4, GTSE1, DR1, NUMB, PCNT, SS18,
CDCA5, CBX5, PGP, SGO2, NEDD9, DYNLL1, LMNB1, ATAD5, CEP55, HMMR, PRR11, EIF4E, MAD2L1, MRPS18B, PTTG3P, KIF18B, ILF3, ATF7IP, KCTD9, HASPIN, EIF3B, PHF19, CENPO, AURKB, MZT1,
H2AC8, POLE, BORA, PLK4, H4C13, CENPA, KIF18A, CEP295, NFIA, ASF1B, TACC3, CDCA3, RUMY2, GAR1, PGAP2, H2AZ2, IQGAP3, KIF20B, KIAA0586, ARHGEF39, NUDCD2, SUN2, H2AC4, TTK, CDK1,
STK17B, ARHGAP19, KIF23, H4C3, KIF2C, CDKN2D, HP1BP3, RNFT2, H4C9, LSM3, PPP1R10, NUF2, SKA2, ASPM, FZR1, CIT, PIM1, CENPF, DARS2, RSBN1, HYLS1, ARL6IP1, H4C15, PLK1, PTP4A1,
H4C1, RFWD3, MXD3, BUB1B, JPT1, ECT2, UBE2S, NDC80, H2AC21, MIS18BP1, CEP192, GAS2L3, TOMM40, USP1, LDLR, MTF2, TOP2A, LIAS, KIF4B, EEIG2, PTTG2, CAND1, H4C16, CCDC34, KIF24,
POC5, CMC2, LSM5, H4C2, NUP205, NEK2, TCERG1, LARP7, FNBP4, FAM110A, CDCA2, KIFC1, DNAJB4, HMGB2, ZGRF1, H3C15, SKA1, TTF2, H2BC5, TGIF1, H4C6, SGO1, ASXL1, ODF2, H4C12,
CDC25B, NCAPD2, RAD21, RUMY1, KMT5A, KNSTRN, CCNF, UBE2T, TMX2, NOP16, DLGAP5, ESCO2, NDE1, CACYBP, H2AC12, CKS2, DTL, RNF26, TROAP, GTPBP2, BIRC5, SMIM14, H2BC13, HNRNPA0, WEE1,
NFE2L2, CKAP5, KIF4A, CENPL, PSRC1, ZFAND3, RUMY4, H4C11, KIF11, STIL
